Organism: Caenorhabditis elegans
Source: Gene Ontology annotations
Aspect: molecular function
Evidence codes: IBA biological aspect of ancestor; IEA electronic annotation; ISS sequence or structural similarity

Genes annotated directly (1):
- pdxk-1: enables, IEA; ISS; IBA

GO term: pyridoxal kinase activity
Catalysis of the reaction: ATP + pyridoxal = ADP + pyridoxal 5'-phosphate.
Identifier: GO:0008478
Parent terms: is a kinase activity; is a phosphotransferase activity, alcohol group as acceptor
